# phosphatidylcholine biosynthetic process

Organism: Rattus norvegicus
Source: Gene Ontology annotations
Aspect: biological process
Evidence codes: IBA biological aspect of ancestor; IDA direct assay; IEA electronic annotation; IMP mutant phenotype; ISO sequence orthology; ISS sequence or structural similarity; TAS traceable author statement

The chemical reactions and pathways resulting in the formation of phosphatidylcholines, any of a class of glycerophospholipids in which the phosphatidyl group is esterified to the hydroxyl group of choline.

Genes annotated directly (17):
- Chka (choline kinase alpha): acts upstream of or within, ISO | involved in, ISS; IEA; ISO
- Pcyt1b (phosphate cytidylyltransferase 1B, choline): involved in, ISS; IEA; ISO
- Gpat4 (glycerol-3-phosphate acyltransferase 4): involved in, IEA; ISO
- Chpt1 (choline phosphotransferase 1): acts upstream of or within, ISO | involved in, IEA; ISO
- Apoa1 (apolipoprotein A1): involved in, ISO
- Pemt (phosphatidylethanolamine N-methyltransferase): involved in, IDA PMID:8344945; IEA; IBA
- Fgf7 (fibroblast growth factor 7): involved in, IMP PMID:11316745
- Lpcat1 (lysophosphatidylcholine acyltransferase 1): involved in, IDA PMID:16864775
- Apoa2 (apolipoprotein A2): involved in, ISO
- Fabp5 (fatty acid binding protein 5): acts upstream of or within, ISO
- Phka1 (phosphorylase kinase regulatory subunit alpha 1): involved in, TAS PMID:12401806
- Lcat (lecithin cholesterol acyltransferase): involved in, IEA; ISO
- Cept1 (choline/ethanolamine phosphotransferase 1): acts upstream of or within, ISO | involved in, IEA; ISO
- Pcyt1a (phosphate cytidylyltransferase 1A, choline): acts upstream of or within, ISO | involved in, IMP PMID:12718547; TAS PMID:2166941; IDA PMID:24275660; IDA PMID:8185307; 3 more
- Lpcat3 (lysophosphatidylcholine acyltransferase 3): involved in, IBA
- Chkb (choline kinase beta): acts upstream of or within, ISO
- Dhrs7b (dehydrogenase/reductase 7B): acts upstream of or within, ISO

Identifier: GO:0006656
Synonyms: phosphatidylcholine anabolism; phosphatidylcholine biosynthesis; phosphatidylcholine formation; phosphatidylcholine synthesis
Parent terms: is a phosphatidylcholine metabolic process; is a glycerophospholipid biosynthetic process
Child terms with annotated genes: CDP-choline pathway (4)
